Organism: Homo sapiens
Source: DisGeNET, all sources
Class: Disease or Syndrome

Score below 0.1, mostly text-mined (14):
BCL2, ERBB2, ESR1, FHIT, KRT5, PPP2R1A, SULT1E1, TGFB1, TP53, TPI1, ARHGEF5, TIMELESS, HAVCR1, MIR21

Disease: Breast Fibrocystic Change, Proliferative Type
UMLS: C1332629
